Module: M15.83 Gene transcription
Species: Homo sapiens
Database: BloodGen3 blood transcription modules
Module aggregate: A6
Method: co-expression across 16 blood transcriptome conditions

Genes (20):
- OXCT1 (3-oxoacid CoA-transferase 1)
- PIK3R1 (phosphoinositide-3-kinase regulatory subunit 1)
- MRPL47 (mitochondrial ribosomal protein L47)
- GOLGA4 (golgin A4)
- R3HDM1 (R3H domain containing 1)
- TGS1 (trimethylguanosine synthase 1)
- LOC441191
- TOGARAM1 (TOG array regulator of axonemal microtubules 1)
- AMY1B (amylase alpha 1B)
- ZDHHC9 (zDHHC palmitoyltransferase 9)
- BTN2A2 (butyrophilin subfamily 2 member A2)
- LOC654126
- TCEANC2 (transcription elongation factor A N-terminal and central domain containing 2)
- NKIRAS1 (NFKB inhibitor interacting Ras like 1)
- DOLPP1 (dolichyldiphosphatase 1)
- NCBP2 (nuclear cap binding protein subunit 2)
- DARS2 (aspartyl-tRNA synthetase 2, mitochondrial)
- DNM1L (dynamin 1L)
- CCNT1 (cyclin T1)
- FMC1 (formation of mitochondrial complex V assembly factor 1)
